Gene list: MCM6
Species: Saccharomyces cerevisiae
Database: YeastEnrichr library PPI Hubs BioGRID 2018
Set type: interaction partners of the named gene

Genes (87):
- ACT1 (actin)
- ADH1 (alcohol dehydrogenase ADH1)
- ASK10 (Ask10p)
- BOI1 (Boi1p)
- BZZ1 (Bzz1p)
- CCR4 (CCR4-NOT core exoribonuclease subunit CCR4)
- CDC19 (pyruvate kinase CDC19)
- CDC37 (Hsp90 co-chaperone CDC37)
- CDC45 (DNA replication initiation factor CDC45)
- CDC7 (serine/threonine protein kinase CDC7)
- CDH1 (Cdh1p)
- CMR1 (Cmr1p)
- CRM1 (exportin CRM1)
- CSE4 (centromeric DNA-binding histone H3-like protein CSE4)
- CSM3 (Csm3p)
- CTF4 (chromatin-binding protein CTF4)
- DBF4 (protein serine/threonine kinase activating protein DBF4)
- DEF1 (DNA damage-responsive RNA polymerase-degradation factor DEF1)
- ENO2 (phosphopyruvate hydratase ENO2)
- EST1 (Est1p)
- FOB1 (replication fork barrier binding protein FOB1)
- GCN4 (amino acid starvation-responsive transcription factor GCN4)
- GCN5 (histone acetyltransferase GCN5)
- GPM1 (phosphoglycerate mutase GPM1)
- HHT1 (histone H3)
- HHT2 (histone H3)
- HOF1 (formin-binding protein HOF1)
- HSP104 (chaperone ATPase HSP104)
- HYP2 (translation elongation factor eIF-5A)
- IME2 (protein kinase IME2)
- ISW1 (chromatin-remodeling ATPase ISW1)
- KRR1 (ribosome biosynthesis protein KRR1)
- LSB3 (Lsb3p)
- MCM10 (Mcm10p)
- MCM2 (MCM DNA helicase complex subunit MCM2)
- MCM3 (MCM DNA helicase complex subunit MCM3)
- MCM4 (MCM DNA helicase complex subunit MCM4)
- MCM5 (MCM DNA helicase complex subunit MCM5)
- MCM7 (DNA replication licensing factor MCM7)
- MMS22 (Mms22p)
- MRC1 (chromatin-modulating protein MRC1)
- MYO5 (myosin 5)
- NAB2 (mRNA-binding protein NAB2)
- NDC80 (kinetochore-associated Ndc80 complex subunit NDC80)
- NFI1 (SUMO ligase NFI1)
- NOC3 (Noc3p)
- NOP7 (mRNA-binding ribosome synthesis protein NOP7)
- NUP157 (Nup157p)
- ORC1 (origin recognition complex subunit 1)
- PAC1 (Pac1p)
- PDC1 (indolepyruvate decarboxylase 1)
- PFK2 (6-phosphofructokinase subunit beta)
- PGK1 (phosphoglycerate kinase)
- PIN3 (Pin3p)
- PMP1 (proteolipid ATPase)
- POB3 (FACT complex subunit POB3)
- PRE5 (proteasome core particle subunit alpha 6)
- PSA1 (mannose-1-phosphate guanylyltransferase)
- PSF1 (DNA replication protein PSF1)
- PSF2 (DNA replication protein PSF2)
- PSF3 (DNA replication protein PSF3)
- PUF2 (Puf2p)
- PUP1 (proteasome core particle subunit beta 2)
- RPN9 (proteasome regulatory particle lid subunit RPN9)
- RPS5 (40S ribosomal protein uS7 RPS5)
- RTT107 (Rtt107p)
- RVB2 (RuvB family ATP-dependent DNA helicase reptin)
- RVS167 (amphiphysin)
- SHO1 (osmosensor SHO1)
- SIR2 (NAD-dependent histone deacetylase SIR2)
- SIZ1 (SUMO ligase SIZ1)
- SLA1 (cytoskeletal protein-binding protein SLA1)
- SLD2 (Sld2p)
- SLD3 (Sld3p)
- SLD5 (DNA replication protein SLD5)
- SPT10 (Spt10p)
- SPT16 (chromatin-remodeling protein SPT16)
- SPT2 (Spt2p)
- SPT7 (SAGA histone acetyltransferase complex subunit SPT7)
- SSA2 (Hsp70 family chaperone SSA2)
- SSB1 (Hsp70 family ATPase SSB1)
- SUP35 (translation termination factor GTPase eRF3)
- TAH11 (Tah11p)
- TOF1 (Tof1p)
- VAM6 (Vam6p)
- VMA1 (H(+)-transporting V1 sector ATPase subunit A)
- YEF3 (translation elongation factor EF-3)
